BPTF (bromodomain PHD finger transcription factor)
Homo sapiens, ChEA3 tissue library, osteoblast

Content: genes co-expressed with the factor in samples of this tissue

Co-expressed genes (300):
NF1, SETD2, NIPBL, TAOK1, MON2, BRD10, ASH1L, BRAF, SCAF11, TRAPPC11, ZMYM4, ANKRD17, SCAF8, TAF1, UBE4A, ARID4B, SOS1, ZKSCAN8, ZC3H11A, UBN2, ZNF800, RANBP2, LCA5, THOC2, KMT2E,
TJP1, ATXN7, MIA3, ZNF12, ATRX, AFF4, USP34, TASOR, HYCC2, LMBR1, NCOR1, MED13, DDX6, RBM26, NCOA1, KMT2C, KMT2A, RBM12B, SMG1, TMCC1, USP24, MED23, USP47, LPGAT1, PDS5A,
AKAP9, TRIM33, LATS1, ITSN2, ZYG11B, DOP1A, ZNF354C, HECTD1, SIKE1, QKI, PRR14L, SENP6, GPATCH2L, RSPRY1, ANKIB1, USP9X, NUFIP2, MAN1A2, BCLAF3, ZNF148, PUM1, ARHGEF12, PHF20L1, ETAA1, AKAP11,
KRIT1, UBE3A, SOS2, PTAR1, RBAK, UBR2, RPS6KB1, ARFGEF1, RALGAPB, PLEKHA8, PHC3, NSD1, TNKS2, UBR3, ZBTB1, ZKSCAN1, ATP11B, INO80D, FHIP2A, NSD3, ZBTB11, SRPK2, ATG2B, ICE1, ZNF81,
RSF1, KCTD3, ARID2, FRS2, MYSM1, TTBK2, ELK4, UBXN7, CILK1, ZNF621, XRN1, BTAF1, ZXDB, CAMSAP2, ZNF638, BMPR2, FKTN, BTBD7, CASK, TTC3, GSK3B, MIB1, LPP, ZNF615, EEA1,
USP38, NHLRC2, HOOK3, YTHDF3, KIDINS220, RFX7, GOLM2, VWA8, ATAD2B, MPDZ, SPOPL, MTDH, ZNF708, FNDC3B, SETX, ZNF655, PKN2, SKIC3, GPBP1L1, ARHGAP35, NKTR, DICER1, PPM1A, TNKS, PFN1P2,
KIAA0232, WWC2, USP48, CMTR2, FBXO3, ZNF623, ANKRD50, CSDE1, LONP2, GAPVD1, SECISBP2L, MORC3, YTHDC2, CASD1, PAN3, XPR1, TASOR2, TUT4, HELZ, ARMCX5, TRIP12, STRN, WDFY3, UFL1, ARB2A,
PIKFYVE, CCNT2, BBX, EP300, MTX3, ANKRD26, RUFY2, UBR5, ZNF441, GON4L, SON, WNK1, DGKH, VPS13B, ZNF318, DSTYK, HEATR5B, FBXO11, SNTB2, AP1G1, ZNF594, TRAPPC8, RALGAPA1, RBFOX2, MKLN1,
CPNE3, SS18, ZNF776, HCFC2, TRIP11, NOTCH2, ZNF398, DENND11, BLTP1, PDZD8, ZRANB1, BNIP2, DAAM1, NCOA2, WDR26, CPD, SLC12A2, PPP2R5E, CFAP97, NBPF1, CUL5, NR2C2, SPRED1, VPS54, PIK3C2A,
MRPS31P5, SHPRH, PIAS1, TMEM106B, LMTK2, ZNF134, MBNL1, PCNX1, ZNF234, MYO9A, ARIH1, BMS1P2, DNAJB14, DPP8, PPP1R12B, ATRN, GNAQ, LNPEP, SMC5, DMXL1, ECPAS, ZNF75D, ULK2, PHLPP2, CHD2,
ZNF304, LCOR, RAB3GAP2, SNX30, THUMPD1, PRKAR1A, MAP3K7, RAB30, TPP2, SBNO1, SETD5, RAPGEF2, PEAK1, ATMIN, SPAST, OFD1, HIPK1, WASHC4, ZNF548, MAP3K2, AHNAK, ZBTB41, CHD9, SPIN1, KMT5B,
RCOR3, ZFYVE9, TET2, DENND1B, SP1, SLK, MYO1E, CAPN7, ATP11C, DCAF17, VPS50, ZNF197, EPM2AIP1, GTF2A1, URI1, AGO4, AAK1, CEP290, SNX13, CDK13, CLCC1, RP11-113D6.10, KLHDC10, RNF19A, MARCHF7
